Organism: Homo sapiens
Source: GeneSigDB
Tissue: Stem Cell
Study organism: Human
Platform: affy_HG-U95Av2
Source paper: PMID 12433680, Table21

Genes (47):
- GNAS (GNAS complex locus)
- PF4 (platelet factor 4)
- PKM (pyruvate kinase M1/2)
- TMSB4X (thymosin beta 4 X-linked)
- RPL41 (ribosomal protein L41)
- HLA-E (major histocompatibility complex, class I, E)
- MYL12A (myosin light chain 12A)
- CD99 (CD99 molecule (Xg blood group))
- FLNA (filamin A)
- OAZ1 (ornithine decarboxylase antizyme 1)
- YWHAH (tyrosine 3-monooxygenase/tryptophan 5-monooxygenase activation protein eta)
- RNF24 (ring finger protein 24)
- NRGN (neurogranin)
- HBB (hemoglobin subunit beta)
- EFEMP2 (EGF-like fibulin extracellular matrix protein 2)
- GPX1 (glutathione peroxidase 1)
- GP1BB (glycoprotein Ib platelet subunit beta)
- PTMA (prothymosin alpha)
- FTH1 (ferritin heavy chain 1)
- TUBA4A (tubulin alpha 4a)
- HLA-C (major histocompatibility complex, class I, C)
- B2M (beta-2-microglobulin)
- UBC (ubiquitin C)
- SPARC (secreted protein acidic and cysteine rich)
- H2AC20 (H2A clustered histone 20)
- F13A1 (coagulation factor XIII A chain)
- H2BC14 (H2B clustered histone 14)
- HBA1 (hemoglobin subunit alpha 1)
- MLH3 (mutL homolog 3)
- CLU (clusterin)
- TOP3B (DNA topoisomerase III beta)
- ACTB (actin beta)
- ITGA2B (integrin subunit alpha 2b)
- H3-3B (H3.3 histone B)
- MYL6 (myosin light chain 6)
- TLN1 (talin 1)
- CCL5 (C-C motif chemokine ligand 5)
- H2AC19 (H2A clustered histone 19)
- GAPDH (glyceraldehyde-3-phosphate dehydrogenase)
- RGS10 (regulator of G protein signaling 10)
- DYNLL1 (dynein light chain LC8-type 1)
- NCOA4 (nuclear receptor coactivator 4)
- TAGLN2 (transgelin 2)
- PPBP (pro-platelet basic protein)
- PGRMC1 (progesterone receptor membrane component 1)
- ITM2B (integral membrane protein 2B)
- H2AC6 (H2A clustered histone 6)

Signature: StemCell_Gnatenko03_50genes
Table 2. Top 50 human platelet-expressed genes * Gene expression quantifications were calculated as the average difference (AD) value (matched versus mismatched oligonucleotides) for each probe set using Affymetrix GeneChip software  version 4.01. The range of values from 3 distinct platelet microarrays is shown; the normalization value for all microarray analyses was 250. † Transcripts are rank-ordered (highest to lowest) using BRB-ArrayTools software by log-intensities of AD values obtained from 3 different healthy donors; 33 of the top 40 transcripts were listed among the top 50 in all 3 microarray sets. ‡ Leukocyte expression was determined by microarray analysis using purified peripheral blood leukocytes  followed by construction of rank-intensity plots for comparison to platelet top 50 transcripts.20 Top leukocyte-derived transcripts identified within the ranked top 50 platelet transcripts are depicted by a (+) present  or (?) absent. cds indicates coding sequence.
